ZNF549 (zinc finger protein 549)
Homo sapiens, ChIP-Atlas target genes

Method: ChIP-seq peaks within 1 kb of the transcription start site, averaged over public experiments; at most 1,000 genes are listed

Genes ranked by mean peak score (378):
TMEM116 ERP29 FAM76A TRIM4 DNAJC1 MTRNR2L2 SIAH1 NPAS4 NAA60 DAO CNKSR3 XKR7 MTRNR2L8 SRGAP3 MYL6 IQSEC3 ST8SIA6 SAMD5 TIGD1 EIF4E2 MAFG RTL8B BCAS1 ASXL1 UBXN7
ERBB3 LRIG3 NBPF15 LIPA CELSR3 ADAMTS1 CBLL1 ARMC5 NRAS ST8SIA1 KIF5B TBXA2R RAB37 ZNF223 SCRT1 RMDN1 GLRA1 IFI44L NBPF1 GALNT12 HTR5A ZNF48 L1CAM EPHA10 KANK1
MYL5 UBE2D1 CPLX2 PSMD3 C9orf40 POLR2J3 TRAF4 VDR C9orf72 TIPE1 HSP90AB1 NUF2 CRELD1 INKA2 DDX20 POM121 ARHGAP17 SLC6A12 NOL3 TEX19 PIK3C2B ARHGAP28 LONP1 CATSPERD SYTL2
STOX2 ATL1 ZNF501 PRR19 PAFAH1B3 TFAP2A ZNF264 SNAP25 CHGB PDIK1L KCNK12 SBF1 GLS2 ZNF470 CCDC92B SLC7A2 ZNF219 MAPK8IP2 RMND5A UNC80 SCAMP4 ADAT3 RANBP3 POLR2F C22orf23
NTSR2 VWA7 HDAC4 GDF1 CERS1 PEPD TGFBR2 BARHL1 BORCS7 SOAT1 LHFPL5 ALKBH7 SCRT2 FYB2 TMEM170B USP17L5 USP17L30 USP17L29 USP17L28 USP17L27 USP17L26 USP17L25 USP17L24 WDR36 AJUBA
PNP SRRM3 ZNF829 ZNF568 TDP2 ACOT13 UPK2 WDR74 VAMP7 NGEF KRT80 CNPY3 CHST8 SOAT2 RNF38 STMN3 ERO1B NDUFS7 RGPD2 RGPD1 TRIP4 HERC5 USP48 ZNF425 ZNF398
TATDN3 NSL1 MIA2 GSTK1 KDM3A CD302 NEU4 DTD2 HPCA CHGA SLC12A5 CCKAR SNRPB2 GTF3C3 CCNC TMEM18 RAF1 NPPB HMGA1 ZNF530 NR4A2 MARVELD2 BAZ2A SC5D ANK1
PIPOX H4C12 CARTPT PHGDH HTT GAGE2C GAGE2B GAGE2A MED23 HBQ1 AP1AR CDC37L1 WARS2 PDE1C IL7 GRM1 CHRNB2 GPN1 CDIP1 CCDC121 TEF OGDHL PWP1 GCFC2 ZNF527
PAM16 TMEM242 TM9SF1 TIPRL DDX46 STX16 MMP24 PFKFB3 SVOP SLC7A6OS PRMT7 EVI5 PPIG TRMO PCNA FZD7 PALB2 DCTN5 POLR3E TARS3 TTLL1 ADK SEC13 RHOB PCIF1
DDX5 SIRT4 CTH IFT56 ECSIT SLC35D1 CHD9 CAPNS1 AHNAK HS3ST2 ZNF232 PKD2 LUC7L STK16 GLB1L NOP14 KCNJ15 INTS5 HAGH GRK4 FAHD1 F7 ENO2 RBBP5 POLR3B
KATNA1 ZFP30 TINF2 LOC112694756 TMCO1 NID1 ZBTB45 TIMP4 KIF21A IFT38 SNTG1 SLC39A3 PAFAH2 LTV1 EIF2B3 SEZ6 RBM28 FGFR1 ZNF780A RBM18 NEXN MRRF IRF9 OVCA2 ODC1
NME6 FUS PNPT1 FANCL FAM227B DTWD1 NEURL2 MLLT10 CTSA BCAS2 CDHR5 ZNF221 VGF RIN3 MAN2C1 IPO4 PROSER3 HGD TSLIG3C EPS8L3 RABGGTA KLHL11 HAAO DTWD2 ZNF428
PKP4 H4C15 H4C14 PSMD8 TMEM14B HEXA ZNF573 WDR11 CTSH ZNF566 TBC1D13 SLC35E2B ANKRD36 GINS1 ABCC6 GRWD1 FAM53C CDC25C ATIC TRNAU1AP TMEM222 UBOX5 FASTKD5 CSE1L NDUFAF5
ESF1 DLC1 MBD1 H4C3 DPH7 COG2 RPS7 PMS2 LRRC37A3 AIMP2 TMEM259 SLC25A21 POLG SF3A3 SCFD1 EAPP DCP1A C19orf53 CD320 TVP23B RILPL1 RARS2 ORC3 WFDC3 TMEM106B
TMT1A DNTTIP1 SMDT1 RIOK2 KMT2B GPATCH1 EZH1 SYNGR4 MAT2A NDUFS3 KBTBD4 FABP1 L3MBTL1 PEX3 ADAT2 TACO1 PPA2 FAM133B ZNF606 TEFM AATF ZNF23 DNAJC11 ZNF292 SRSF6
DHRS4L2 EID2B PROZ
